Gene list: CALU1
Species: Homo sapiens
Database: Harmonizome dataset CCLE Cell Line Gene Expression Profiles
Set type: cell line
Association: gene-cell line associations by differential expression of gene across cell lines
Measurement: gene expression by microarray

High expression (143):
DPP9, TRIP10, NHERF2, CAVIN2, TFE3, CTSZ, MAP2K2, RNF26, CDCA3, CSF1, SLC2A4RG, ZNF185, AP1M1, TSR3, STAC, PSG3, CCBE1, BTD, PSG11, ROBO4, C19orf53, ADISSP, CREB3L1, MIR31HG, NFIC,
PSG1, FKBP8, TUBA1C, NUDT6, DVL1, ARHGDIA, VAMP3, BTBD2, CENPI, CAVIN3, FCF1, PRR16, LRRFIP2, MRI1, BTBD6, SLCO1B1, TRAV9-2, KIRREL3, FLG, WNT7B, SEPTIN2, GKN2, GNGT2, CHMP6, HMGA1,
AOX1, HCFC1R1, PORCN, SYDE1, SEMA7A, DRAP1, XAB2, COPS7A, NMT2, FTSJ1, ANLN, QSOX1, CIZ1, NTAN1, PPDPF, ELK1, RECQL, NPPB, NDE1, FOXM1, SFTA1P, RGMB, CENPB, FZR1, KNSTRN,
TBC1D2, LARP6, MED16, CDA, NEDD4L, FGD5-AS1, CLIC4, NUF2, CKAP2L, NANS, GPR78, FAM167A, HTR1D, LMNA, C11orf68, TECRL, AP2B1, MBD3, TMEM43, BMPER, FBLN7, TUBB4B, PDCD6IP, ZBTB7A, MAGI2-AS3,
PSG2, CNGA3, PSG4, LOC100268168, PNPLA2, MED21, DCAF15, CIMAP1C, TPGS2, SLCO1B3, PEX10, ATP1A3, PITPNM3, ADRB2, PINK1, COQ5, NELFB, RNF126, PIGK, PRKACA, ADGRF5, ARFRP1, FTCDNL1, AXL, NR1D2,
TMEM259, GPR176, GPX4, CAVIN1, LOC100506827, FAM194C, KHSRP, CCDC85B, TCF19, PSG9, RAB5A, ARAF, ERGIC1, PDLIM2, EIF6, MRPL51, SHC3, BTF3P11

Low expression (150):
ATPAF2 ELOVL3 SCN4A ALG5 LRRC28 USPL1 GCLC GPLD1 MTMR6 N4BP2L2 RGS11 MSI1 PAN3 GJD2 PPP1R2C STPG4 ITIH5 OR8B2 GPR162 LINC02716 PGGHG BTNL9 COG6 PRM3 RAB15
AQP7 KBTBD6 FAM47B ZDHHC1 ZNF696 CCR6 NKAIN1 POLR1D MUCL3 KDF1 SH3GL1P2 NUFIP1 IQUB OR2K2 KCNH8 RNF112 SEC14L4 UTP14C LRRC73 LRRTM2 ASPN OR7A17 ATP1B4 MAPK4 RNF6
SPATA2L MBL2 CHP2 SETD4 CTAGE1 TXNL4B ZMYM5 MYOCD GGACT CHST8 TPTE2P6 F10 INTS8 HMGB1 MRPL57 TMEM268 SLC6A2 MYOM2 ALDOB FAM131B PROSER1 SUPT20H PHF20L1 CPAP INTS6
USP12 LNX2 ATP6V0A2 MED4 NNAT PURG PRR14L SCG3 TDRD3 MYBPC1 LRCH1 ZNF507 ITGB7 SUSD6 GSC TRIM13 NLGN4Y TRPA1 MAK16 PRKACG SHE COG3 MS4A2 CSPP1 NHLRC3
ZNF641 PAN3-AS1 CDHR3 LRRC19 LOC100507201 RIMKLA ARAP1 ANKRD46 IGLV5-45 SPON2 JAML HSD3B2 CRHBP SLC25A15 TRBV25-1 POMP NPIPB15 CA11 MPHOSPH8 MIPEP CFAP298 PBOV1 CTRL TMEM50B CCNJ
MSS51 CMBL SNTN IDI1 IRF8 BLOC1S2 VWA8 CA3 PCA3 RND2 RASIP1 LHX5 PTPRS HSPH1 TNFRSF10C GXYLT1 LIG4 ZBTB42 KDM7A TTC9B LOC646268 TNFRSF4 UTY NSMCE2 MRPS31
